# galanin receptor activity

Organism: Macaca mulatta
Source: Gene Ontology annotations
Aspect: molecular function
Evidence codes: IBA biological aspect of ancestor; IEA electronic annotation

Combining with galanin to initiate a change in cell activity.

Genes annotated directly (3):
- GALR1 (galanin receptor 1): enables, IBA; IEA
- GALR2 (galanin receptor 2): enables, IBA; IEA
- GALR3 (galanin receptor 3): enables, IBA; IEA

Genes annotated directly: enables, IBA (5):
CYSLTR1, CYSLTR2, MCHR2, RXFP3, RXFP4

Identifier: GO:0004966
Parent terms: is a neuropeptide receptor activity
